Organism: Homo sapiens
Source: miEAA, miRTarBase mature

microRNAs (32):
hsa-miR-4476, hsa-miR-30a-5p, hsa-miR-6750-3p, hsa-miR-32-5p, hsa-miR-4635, hsa-miR-622, hsa-miR-4764-3p, hsa-miR-25-3p, hsa-miR-3614-5p, hsa-miR-6876-5p, hsa-miR-6811-5p, hsa-let-7b-5p, hsa-miR-92b-3p, hsa-miR-9500, hsa-miR-6722-3p, hsa-miR-92a-3p, hsa-miR-16-5p, hsa-miR-4533, hsa-miR-6511b-5p, hsa-miR-570-3p, hsa-miR-1909-3p, hsa-miR-4427, hsa-miR-6836-5p, hsa-miR-367-3p, hsa-miR-137-3p,
hsa-miR-4680-3p, hsa-miR-6500-3p, hsa-miR-3680-5p, hsa-miR-6132, hsa-miR-5187-3p, hsa-miR-183-3p, hsa-miR-363-3p

microRNA set: ATOX1
